Relations of Homo sapiens TRDN in MSigDB transcription factor motif sets, through Pathway Commons

TRDN has its expression controlled by FOXO4; GFI1; HNF1A; HSF1; HSF2; MEF2A; POU2F1; SRF; TBP; VSX1.